GO term: mitochondrial tRNA wobble uridine modification
Species: Dictyostelium discoideum
Database: Gene Ontology annotations
Description: The process in which a uridine in position 34 of a mitochondrial tRNA is post-transcriptionally modified.
Identifier: GO:0070899
Parent terms: is a tRNA wobble uridine modification; is a mitochondrial tRNA modification
Child terms with annotated genes: mitochondrial tRNA wobble position uridine thiolation (1)
Aspect: biological process
Evidence codes: IBA biological aspect of ancestor; IEA electronic annotation; ISS sequence or structural similarity

Genes annotated directly (2):
- DDB_G0289183 (hypothetical protein): involved in, IBA; IEA
- gtpbp3 (GTP-binding protein 3): involved in, ISS

Further genes annotated to more specific terms (1):
trmu
